Organism: Homo sapiens
Source: RegNetwork

Targets (4):
FASLG NFKB1 RELA S100A8

Regulator: PDCD11 (programmed cell death 11)
